Curated gene-disease associations, Comparative Toxicogenomics Database
Organism: Homo sapiens

Vitamin K-Dependent Clotting Factors, Combined Deficiency Of, 1: GGCX (OMIM 277450)
Vitreoretinochoroidopathy: BEST1 (OMIM 193220)
Vitreoretinopathy, Proliferative: LRP5 (PMID 18263894)
Vohwinkel Syndrome, Variant Form: LORICRIN (OMIM 604117)
Vohwinkel syndrome: GJB2 (OMIM 124500)
Von Willebrand disease, platelet type: GP1BA (OMIM 177820)
Vulvar Lichen Sclerosus: CDKN2A (PMID 17300232); TP53 (PMID 17300232)
WAARDENBURG SYNDROME, TYPE 4A: EDNRB (OMIM 277580)
WAGR Syndrome: PAX6 (OMIM 194072); WT1 (OMIM 194072)
WARSAW BREAKAGE SYNDROME: DDX11 (OMIM 613398)
WATSON SYNDROME: NF1 (OMIM 193520)
WEBB-DATTANI SYNDROME: ARNT2 (OMIM 615926)
WHIM syndrome: CXCR4 (PMID 23734232)
WHITE-SUTTON SYNDROME: POGZ (OMIM 616364)
WIEDEMANN-STEINER SYNDROME: KMT2A (OMIM 605130)
WILMS TUMOR 5: POU6F2 (OMIM 601583)
WILMS TUMOR 6: REST (OMIM 616806)
WITTEVEEN-KOLK SYNDROME: SIN3A (OMIM 613406)
WOOLLY HAIR, AUTOSOMAL DOMINANT: KRT74 (OMIM 194300)
Waardenburg Syndrome: PAX3 (PMID 18553554)
Waardenburg Syndrome, Type 4b: EDN3 (OMIM 613265)
Waardenburg Syndrome, Type 4c: SOX10 (OMIM 613266)
Waardenburg syndrome type 2: MITF (PMID 9158138); SOX10 (OMIM 611584)
Waardenburg syndrome type 2A: MITF (OMIM 193510)
Waardenburg syndrome, type 4: EDN3 (PMID 17516928, 8630502, 8630503)
Waldenstrom Macroglobulinemia: MYD88 (PMID 30126942)
Warfarin Sensitivity: CYP2C9 (PMID 27581200); NQO1 (PMID 27581200)
Water Intoxication: OXT (PMID 292422, 3923190, 4988877, 5067144, 5493616); UTS2 (PMID 16160878)
Weaver syndrome: EZH2 (OMIM 277590); NSD1 (PMID 12807965)
Weill-Marchesani Syndrome: ADAMTS10 (OMIM 277600); FBN1 (OMIM 608328); LTBP2 (OMIM 614819)
Weill-Marchesani-Like Syndrome: ADAMTS17 (OMIM 613195)
Welander distal myopathy, Swedish type: TIA1 (OMIM 604454)
Werner Syndrome: WRN (PMID 21267443, 22766507)
Wernicke Encephalopathy: TKT (PMID 3762968)
West Nile Fever: CCR5 (OMIM 610379)
Wet Macular Degeneration: FGD6 (PMID 27089177)
Weyers acrofacial dysostosis: EVC (OMIM 193530); EVC2 (OMIM 193530)
Whispering dysphonia, hereditary: TUBB4A (OMIM 128101)
Wieacker syndrome: ZC4H2 (PMID 26056227)
Wilson-Turner X-linked mental retardation syndrome: LAS1L (OMIM 309585)
